Relations of Homo sapiens FANCD2OS in curated interaction databases, through Pathway Commons

FANCD2OS interacts with AUTS2 (BioGRID) [PMID 33961781]; BTG3 (BioGRID) [PMID 33961781]; CNOT1 (BioGRID) [PMID 33961781]; CNOT10 (BioGRID) [PMID 33961781]; CNOT11 (BioGRID) [PMID 33961781]; CNOT2 (BioGRID) [PMID 33961781]; CNOT3 (BioGRID) [PMID 33961781]; CNOT6 (BioGRID) [PMID 33961781]; CNOT6L (BioGRID) [PMID 33961781]; CNOT7 (BioGRID) [PMID 33961781]; CNOT8 (BioGRID) [PMID 33961781]; CNOT9 (BioGRID) [PMID 33961781]; DCAF7 (BioGRID) [PMID 33961781]; DYRK1A (BioGRID) [PMID 33961781]; DYRK1B (BioGRID) [PMID 33961781]; FBRS (BioGRID) [PMID 33961781]; FBRSL1 (BioGRID) [PMID 33961781]; FHL2 (BioGRID) [PMID 33961781]; KIAA0232 (BioGRID) [PMID 33961781]; MAP4K4 (BioGRID) [PMID 33961781]; MINK1 (BioGRID) [PMID 33961781]; OBI1 (BioGRID) [PMID 33961781]; TNKS1BP1 (BioGRID) [PMID 33961781]; TROAP (BioGRID) [PMID 33961781].